transition metal ion transport
Aspergillus nidulans FGSC A4, Gene Ontology annotations

The directed movement of transition metal ions into, out of or within a cell, or between cells, by means of some agent such as a transporter or pore. A transition metal is an element whose atom has an incomplete d-subshell of extranuclear electrons, or which gives rise to a cation or cations with an incomplete d-subshell. Transition metals often have more than one valency state. Biologically relevant transition metals include vanadium, manganese, iron, copper, cobalt, nickel, molybdenum and silver.

Identifier: GO:0000041
Synonyms: transition metal transport
Parent terms: is a metal ion transport
Child terms with annotated genes: cobalt ion transport (1); copper ion transport (15); iron ion transport (24); manganese ion transport (5); zinc ion transport (11); nickel cation transport (1); cadmium ion transport (1)
Aspect: biological process
Evidence codes: IEA electronic annotation

Genes annotated directly (3):
- ANIA_00773 (ferric reductase family protein): involved in, IEA
- ANIA_09023 (ferric reductase family protein): involved in, IEA
- hmt1 (protein HMT1): involved in, IEA

Further genes annotated to more specific terms (43):
ANIA_05633, ANIA_03837, ANIA_06400, ANIA_06845, ANIA_04906, ANIA_00042, ANIA_04990, ANIA_02977, pmr1, ANIA_10876, ANIA_06216, ANIA_01093, ANIA_10893, ANIA_03681, mirB, sit1, zrfC, ANIA_07981, ANIA_02934, ANIA_07673, ANIA_07518, ANIA_05347, mrsA, ANIA_07662, ANIA_01795,
mirC, ctpA, mirA, ANIA_06115, ANIA_08499, ANIA_03209, ANIA_10203, ANIA_03117, gem1, atm1, ANIA_04814, ANIA_01076, ANIA_03813, zrfD, zrfB, zrfA, ANIA_03208, ANIA_08874
